Gene list: TG(20:3(5Z,8Z,11Z)/15:0/18:3(9Z,12Z,15Z))
Species: Homo sapiens
Database: Harmonizome dataset HMDB Metabolites of Enzymes
Link: http://www.hmdb.ca/metabolites/HMDB50898
Set type: metabolite
Association: protein-metabolite associations by manual literature curation
Measurement: association by literature curation

Genes (34):
LIPE, APOA4, P4HB, PLB1, PNLIPRP2, CPT2, LIPA, CEL, MOGAT2, APOE, APOA1, LIPG, PNLIP, PNPLA4, CPT1A, MOGAT1, MOGAT3, APOB, PNLIPRP1, PNPLA3, DGAT2, MGLL, CPT1B, DGAT1, CD36,
SLC27A1, MTTP, CES1, CETP, APOA5, APOC3, LIPC, LPL, LIPF
